Organism: Xenopus laevis
Source: Alliance of Genome Resources disease annotations
Evidence codes: IEA electronic annotation

Associated genes (6):
- mmp1.S (matrix metallopeptidase 1 S homeolog): implicated via orthology, IEA based on MMP1 (Hsa)
- hgf.L (hepatocyte growth factor L homeolog): implicated via orthology, IEA based on HGF (Hsa)
- mmp1.L (matrix metallopeptidase 1 L homeolog): implicated via orthology, IEA based on MMP1 (Hsa)
- tgfb1.L (transforming growth factor beta 1 L homeolog): marker via orthology, IEA based on TGFB1 (Hsa)
- hgf.S (hepatocyte growth factor S homeolog): implicated via orthology, IEA based on HGF (Hsa)
- tgfb1.S (transforming growth factor beta 1 S homeolog): marker via orthology, IEA based on TGFB1 (Hsa)

Further genes annotated to more specific terms (1):
- stat4.L (signal transducer and activator of transcription 4 L homeolog)

Disease: localized scleroderma
A term used to describe a variety of localized asymmetrical SKIN thickening that is similar to those of SYSTEMIC SCLERODERMA but without the disease features in the multiple internal organs and BLOOD VESSELS. Lesions may be characterized as patches or plaques (morphea), bands (linear), or nodules.
Identifier: DOID:8472
Synonyms: circumscribed or localised scleroderma; circumscribed or localized scleroderma; Circumscribed Scleroderma; Frontal Linear Scleroderma en Coup de Sabre; Linear Scleroderma; localised morphea
Parent terms: is a skin disease; is a scleroderma
Child terms with annotated genes: disabling pansclerotic morphea (1)
